Organism: Homo sapiens
Source: Human Phenotype Ontology gene annotations (part 4 of 6)

Genes with this phenotype in their diseases, continued:
- LMX1A: autosomal dominant nonsyndromic hearing loss 7 (OMIM:601412)
- LMX1B: nail-patella syndrome (OMIM:161200)
- LORICRIN (loricrin cornified envelope precursor protein): loricrin keratoderma (OMIM:604117)
- LOX: aortic aneurysm, familial thoracic 10 (OMIM:617168)
- LOXL1 (lysyl oxidase like 1): exfoliation syndrome (OMIM:177650)
- LPL: hyperlipidemia, familial combined, LPL related (OMIM:144250)
- LPP: acute myeloid leukemia (OMIM:601626)
- LRAT: retinitis pigmentosa (OMIM:268000)
- LRP1: developmental dysplasia of the hip 3 (OMIM:620690)
- LRP12: amyotrophic lateral sclerosis type 28 (OMIM:620452); oculopharyngodistal myopathy 1 (OMIM:164310)
- LRP4: sclerosteosis 2 (OMIM:614305)
- LRP5: autosomal dominant osteopetrosis 1 (OMIM:607634); polycystic liver disease 4 with or without kidney cysts (OMIM:617875); exudative vitreoretinopathy 1 (OMIM:133780); 2 more
- LRP6 (LDL receptor related protein 6): coronary artery disease, autosomal dominant 2 (OMIM:610947); autosomal dominant osteopetrosis 4 (OMIM:621449); (OMIM:621268); 1 more
- LRRC7: autosomal dominant intellectual developmental disorder 77 (OMIM:621415)
- LRRC8A: agammaglobulinemia 5, autosomal dominant (OMIM:613506)
- LRRC8C: telangiectasia, impaired intellectual development, microcephaly, metaphyseal dysplasia, eye abnormalities, and short stature (OMIM:621056)
- LRRK2: autosomal dominant Parkinson disease 8 (OMIM:607060)
- LRSAM1: Charcot-Marie-Tooth disease axonal type 2P (OMIM:614436)
- LTBP3: geleophysic dysplasia 3 (OMIM:617809)
- LYZ (lysozyme): hereditary systemic amyloidosis 5 (OMIM:620658)
- LZTR1: Noonan syndrome 10 (OMIM:616564); LZTR1-related schwannomatosis (OMIM:615670); Noonan syndrome 2 (OMIM:605275)
- MAB21L2 (mab-21 like 2): colobomatous microphthalmia-rhizomelic dysplasia syndrome (OMIM:615877)
- MACF1: lissencephaly 9 with complex brainstem malformation (OMIM:618325)
- MAD1L1 (mitotic arrest deficient 1 like 1): familial prostate carcinoma (OMIM:176807)
- MAF: cataract 21 multiple types (OMIM:610202); Ayme-Gripp syndrome (OMIM:601088)
- MAFA: Islet Cell Adenomatosis (OMIM:147630)
- MAFB: Duane retraction syndrome 3 with or without deafness (OMIM:617041); multicentric carpo-tarsal osteolysis with or without nephropathy (OMIM:166300)
- MAGEL2: Prader-Willi syndrome (OMIM:176270); Schaaf-Yang syndrome (OMIM:615547)
- MAP1B (microtubule associated protein 1B): periventricular nodular heterotopia 9 (OMIM:618918); hearing loss, autosomal dominant 83 (OMIM:619808)
- MAP2K1: cardiofaciocutaneous syndrome 3 (OMIM:615279); cardiofaciocutaneous syndrome 1 (OMIM:115150); Noonan syndrome 1 (OMIM:163950)
- MAP2K2: cardiofaciocutaneous syndrome 4 (OMIM:615280); cardiofaciocutaneous syndrome 1 (OMIM:115150)
- MAP3K1 (mitogen-activated protein kinase kinase kinase 1): 46,XY sex reversal 6 (OMIM:613762)
- MAP3K7: cardiospondylocarpofacial syndrome (OMIM:157800); frontometaphyseal dysplasia 2 (OMIM:617137)
- MAP3K8: lung cancer (OMIM:211980)
- MAPK1: Noonan syndrome 13 (OMIM:619087)
- MAPK8IP1: type 2 diabetes mellitus (OMIM:125853)
- MAPKAPK3 (MAPK activated protein kinase 3): patterned macular dystrophy 3 (OMIM:617111)
- MAPRE2: skin creases, congenital symmetric circumferential, 2 (OMIM:616734)
- MAPT: supranuclear palsy, progressive, 1 (OMIM:601104); Pick disease (OMIM:172700); late-onset Parkinson disease (OMIM:168600); 1 more
- MARCHF6: familial adult myoclonic epilepsy 3 (OMIM:613608)
- MARK2: autosomal dominant intellectual developmental disorder 76 (OMIM:621285)
- MARS1: Charcot-Marie-Tooth disease axonal type 2U (OMIM:616280)
- MAST1: mega-corpus-callosum syndrome with cerebellar hypoplasia and cortical malformations (OMIM:618273)
- MAST3 (microtubule associated serine/threonine kinase 3): developmental and epileptic encephalopathy 108 (OMIM:620115)
- MAT1A: methionine adenosyltransferase deficiency (OMIM:250850)
- MATN3 (matrilin 3): osteoarthritis (OMIM:140600); multiple epiphyseal dysplasia type 5 (OMIM:607078)
- MATR3: amyotrophic lateral sclerosis type 21 (OMIM:606070)
- MAU2: Cornelia de Lange syndrome 7 (OMIM:621570)
- MAX: pheochromocytoma (OMIM:171300); polydactyly-macrocephaly syndrome (OMIM:620712)
- MB: myopathy, sarcoplasmic body (OMIM:620286)
- MBD4 (methyl-CpG binding domain 4, DNA glycosylase): tumor predisposition syndrome 2 (OMIM:619975); melanoma, uveal, susceptibility to, 1 (OMIM:606660)
- MBD5 (methyl-CpG binding domain protein 5): intellectual developmental disorder, autosomal dominant 1 (OMIM:156200)
- MBL2: mannose-binding lectin deficiency (OMIM:614372)
- MC4R: (OMIM:618406)
- MCC: colorectal cancer (OMIM:114500)
- MCM2: autosomal dominant nonsyndromic hearing loss 70 (OMIM:616968)
- MCM6: Lactose Intolerance, Adult Type (OMIM:223100)
- MCOLN1: Lisch epithelial corneal dystrophy (OMIM:620763)
- MDM4: bone marrow failure syndrome 6 (OMIM:618849)
- MECOM: radioulnar synostosis with amegakaryocytic thrombocytopenia 2 (OMIM:616738)
- MED12L: Nizon-Isidor syndrome (OMIM:618872)
- MED13: intellectual developmental disorder 61 (OMIM:618009)
- MED13L: cardiac anomalies - developmental delay - facial dysmorphism syndrome (OMIM:616789)
- MEF2A: coronary artery disease, autosomal dominant, 1 (OMIM:608320)
- MEF2C: neurodevelopmental disorder with hypotonia, stereotypic hand movements, and impaired language (OMIM:613443)
- MEFV: Sweet syndrome (OMIM:608068); familial Mediterranean fever, autosomal dominant (OMIM:134610)
- MEIS2 (Meis homeobox 2): cardiac malformation, cleft lip/palate, microcephaly, and digital anomalies (OMIM:600987)
- MEN1: multiple endocrine neoplasia type 1 (OMIM:131100); hyperparathyroidism 1 (OMIM:145000)
- MET: hereditary papillary renal cell carcinoma (OMIM:605074); osteofibrous dysplasia (OMIM:607278); arthrogryposis, distal, IIa 11 (OMIM:620019)
- METTL13: Nonsyndromic Deafness, Modifier 1 (OMIM:605429)
- MFAP5: aortic aneurysm, familial thoracic 9 (OMIM:616166)
- MFN2: Charcot-Marie-Tooth disease type 2A2 (OMIM:609260); neuropathy, hereditary motor and sensory, type 6A (OMIM:601152); multiple symmetric lipomatosis (OMIM:151800)
- MGA: Premature Ovarian Failure 26 (OMIM:621065)
- MIB1: left ventricular noncompaction 7 (OMIM:615092)
- MICAL1: epilepsy, familial temporal lobe, 1 (OMIM:600512)
- MIEF1 (mitochondrial elongation factor 1): optic atrophy 14 (OMIM:620550)
- MINPP1 (multiple inositol-polyphosphate phosphatase 1): thyroid cancer, nonmedullary, 2 (OMIM:188470)
- MIP: cataract 15 multiple types (OMIM:615274)
- MIR140: spondyloepiphyseal dysplasia, nishimura type (OMIM:618618)
- MIR184: EDICT syndrome (OMIM:614303)
- MIR204: familial progressive retinal dystrophy-iris coloboma-congenital cataract syndrome (OMIM:616722)
- MIR2861: (OMIM:613418)
- MIR96: autosomal dominant nonsyndromic hearing loss 50 (OMIM:613074)
- MITF: melanoma, cutaneous malignant, susceptibility to, 8 (OMIM:614456); Waardenburg syndrome type 2A (OMIM:193510); Tietz syndrome (OMIM:103500)
- MKRN3: Prader-Willi syndrome (OMIM:176270)
- MKRN3-AS1: Prader-Willi syndrome (OMIM:176270)
- MLH1 (mutL homolog 1): Lynch syndrome 2 (OMIM:609310); Muir-Torre syndrome (OMIM:158320)
- MLH3: endometrial cancer (OMIM:608089); colorectal cancer (OMIM:114500); colorectal cancer, hereditary nonpolyposis, type 7 (OMIM:614385)
- MLLT10 (MLLT10 histone lysine methyltransferase DOT1L cofactor): acute myeloid leukemia (OMIM:601626)
- MLXIPL: Williams-Beuren syndrome (OMIM:194050)
- MME: spinocerebellar ataxia 43 (OMIM:617018); Charcot-Marie-Tooth disease axonal type 2T (OMIM:617017)
- MMP13: spondyloepimetaphyseal dysplasia, Missouri type (OMIM:602111)
- MMP19: familial cavitary optic disk anomaly (OMIM:611543)
- MN1 (MN1 proto-oncogene, transcriptional regulator): CEBALID syndrome (OMIM:618774); familial meningioma (OMIM:607174)
- MNX1: Currarino triad (OMIM:176450)
- MOG: narcolepsy 7 (OMIM:614250)
- MORC2: developmental delay, impaired growth, dysmorphic facies, and axonal neuropathy (OMIM:619090); Charcot-Marie-Tooth disease axonal type 2Z (OMIM:616688)
- MPEG1: immunodeficiency 77 (OMIM:619223)
- MPL: thrombocythemia 2 (OMIM:601977)
- MPO: Alzheimer disease type 1 (OMIM:104300)
- MPZ: Charcot-Marie-Tooth disease (OMIM:180800); Charcot-Marie-Tooth disease type 2I (OMIM:607677); neuropathy, congenital hypomyelinating, 2 (OMIM:618184); 4 more
- MRAP2: (OMIM:615457)
- MRAS: Noonan syndrome 11 (OMIM:618499)
- MSH2: Lynch syndrome 1 (OMIM:120435); Muir-Torre syndrome (OMIM:158320)
- MSH3: endometrial cancer (OMIM:608089)
- MSH6 (mutS homolog 6): endometrial cancer (OMIM:608089); Lynch syndrome 5 (OMIM:614350)
- MSL2: Karayol-Borroto-Haghshenas neurodevelopmental syndrome (OMIM:620985)
- MST1R: nasopharyngeal carcinoma, susceptibility to, 3 (OMIM:617075)
- MSTO1: mitochondrial myopathy-cerebellar ataxia-pigmentary retinopathy syndrome (OMIM:617675)
- MSX1: orofacial cleft 5 (OMIM:608874); tooth and nail syndrome (OMIM:189500); tooth agenesis, selective, 1 (OMIM:106600)
- MSX2: parietal foramina with cleidocranial dysplasia (OMIM:168550); parietal foramina 1 (OMIM:168500); craniosynostosis 2 (OMIM:604757)
- MT-TT: late-onset Parkinson disease (OMIM:168600)
- MTAP: diaphyseal medullary stenosis-bone malignancy syndrome (OMIM:112250)
- MTHFR (methylenetetrahydrofolate reductase): thrombophilia due to thrombin defect (OMIM:188050); schizophrenia (OMIM:181500)
- MTMR14: autosomal dominant centronuclear myopathy (OMIM:160150)
- MTNR1B: type 2 diabetes mellitus (OMIM:125853)
- MTOR: macrocephaly-intellectual disability-neurodevelopmental disorder-small thorax syndrome (OMIM:616638)
- MTSS2: intellectual developmental disorder with ocular anomalies and distinctive facial features (OMIM:620086)
- MUC1: tubulointerstitial kidney disease, autosomal dominant, 2 (OMIM:174000)
- MUC5B (mucin 5B, oligomeric mucus/gel-forming): interstitial lung disease 2 (OMIM:178500)
- MUC7: inherited susceptibility to asthma (OMIM:600807)
- MVD: porokeratosis 7, multiple types (OMIM:614714)
- MVK: porokeratosis 3, disseminated superficial actinic type (OMIM:175900)
- MXI1: familial prostate carcinoma (OMIM:176807)
- MYBPC1: arthrogryposis, distal, type 1B (OMIM:614335); myopathy, congenital, with tremor (OMIM:618524)
- MYBPC3: hypertrophic cardiomyopathy 4 (OMIM:115197); left ventricular noncompaction 10 (OMIM:615396)
- MYCN: Feingold syndrome type 1 (OMIM:164280); Megalencephaly-Polydactyly Syndrome (OMIM:620748)
- MYH11: visceral myopathy 2 (OMIM:619350); aortic aneurysm, familial thoracic 4 (OMIM:132900)
- MYH14: autosomal dominant nonsyndromic hearing loss 4A (OMIM:600652); peripheral neuropathy-myopathy-hoarseness-hearing loss syndrome (OMIM:614369)
- MYH2: myopathy, proximal, and ophthalmoplegia (OMIM:605637)
- MYH3: distal arthrogryposis type 2B3 (OMIM:618436); contractures, pterygia, and spondylocarpotarsal fusion syndrome 1A (OMIM:178110); Freeman-Sheldon syndrome (OMIM:193700)
- MYH6: hypertrophic cardiomyopathy 1 (OMIM:192600); hypertrophic cardiomyopathy 14 (OMIM:613251); dilated cardiomyopathy 1EE (OMIM:613252); 1 more
- MYH7: dilated cardiomyopathy 1S (OMIM:613426); hypertrophic cardiomyopathy 1 (OMIM:192600); MYH7-related skeletal myopathy (OMIM:160500); 1 more
- MYH8 (myosin heavy chain 8): Carney complex - trismus - pseudocamptodactyly syndrome (OMIM:608837); trismus-pseudocamptodactyly syndrome (OMIM:158300)
- MYH9: macrothrombocytopenia and granulocyte inclusions with or without nephritis or sensorineural hearing loss (OMIM:155100); autosomal dominant nonsyndromic hearing loss 17 (OMIM:603622)
- MYL11 (myosin light chain 11): arthrogryposis, distal, type 1C (OMIM:619110)
- MYL2: hypertrophic cardiomyopathy 10 (OMIM:608758)
- MYL3: hypertrophic cardiomyopathy 8 (OMIM:608751)
- MYL4: atrial fibrillation, familial, 18 (OMIM:617280)
- MYLK: aortic aneurysm, familial thoracic 7 (OMIM:613780)
- MYO1A: autosomal dominant nonsyndromic deafness 48 (OMIM:607841)
- MYO3A: hearing loss, autosomal dominant 90 (OMIM:620722)
- MYO6 (myosin VI): autosomal dominant nonsyndromic hearing loss 22 (OMIM:606346)
- MYO7A: autosomal dominant nonsyndromic hearing loss 11 (OMIM:601317)
- MYOC: glaucoma 1, open angle, A (OMIM:137750)
- MYOCD: megabladder, congenital (OMIM:618719)
- MYOF: angioedema, hereditary, 7 (OMIM:619366)
- MYORG: basal ganglia calcification, idiopathic, 1 (OMIM:213600)
- MYOT: myofibrillar myopathy 3 (OMIM:609200)
- MYOZ2: hypertrophic cardiomyopathy 16 (OMIM:613838)
- MYPN: dilated cardiomyopathy 1KK (OMIM:615248)
- MYRF: Nanophthalmos 1 (OMIM:600165); cardiac-urogenital syndrome (OMIM:618280); encephalitis/encephalopathy, mild, with reversible myelin vacuolization (OMIM:618113)
- MYT1L: intellectual developmental disorder, autosomal dominant 39 (OMIM:616521)
- NAA15: intellectual developmental disorder, autosomal dominant 50, with behavioral abnormalities (OMIM:617787)
- NAA60: basal ganglia calcification, idiopathic, 1 (OMIM:213600)
- NACC1 (nucleus accumbens associated 1): neurodevelopmental disorder with epilepsy, cataracts, feeding difficulties, and delayed brain myelination (OMIM:617393)
- NAF1: pulmonary fibrosis and/or bone marrow failure syndrome, telomere-related, 7 (OMIM:620365)
- NAGLU (N-acetyl-alpha-glucosaminidase): Charcot-Marie-Tooth disease axonal type 2V (OMIM:616491)
- NALCN (sodium leak channel, non-selective): congenital contractures of the limbs and face, hypotonia, and developmental delay (OMIM:616266)
- NANOS1: spermatogenic failure 12 (OMIM:615413)
- NARS1: neurodevelopmental disorder with microcephaly, impaired language, epilepsy, and gait abnormalities (OMIM:619092)
- NBEA: neurodevelopmental disorder with or without early-onset generalized epilepsy (OMIM:619157)
- NCDN: neurodevelopmental disorder with infantile epileptic spasms (OMIM:619373)
- NCSTN: acne inversa, familial, 1 (OMIM:142690)
- NDNF: hypogonadotropic hypogonadism 25 with anosmia (OMIM:618841)
- NEDD4L: periventricular nodular heterotopia 7 (OMIM:617201)
- NEFH: amyotrophic lateral sclerosis type 1 (OMIM:105400); Charcot-Marie-Tooth disease axonal type 2CC (OMIM:616924)
- NEFL: Charcot-Marie-Tooth disease type 2E (OMIM:607684); Charcot-Marie-Tooth disease dominant intermediate G (OMIM:617882); Charcot-Marie-Tooth disease type 1F (OMIM:607734)
- NEK1 (NIMA related kinase 1): amyotrophic lateral sclerosis, susceptibility to, 24 (OMIM:617892)
- NEK8: polycystic kidney disease 8 (OMIM:620903)
- NEUROD1: maturity-onset diabetes of the young type 6 (OMIM:606394); type 2 diabetes mellitus (OMIM:125853)
- NEUROD2: developmental and epileptic encephalopathy, 72 (OMIM:618374)
- NEXN: dilated cardiomyopathy 1CC (OMIM:613122); hypertrophic cardiomyopathy 20 (OMIM:613876)
- NF1: neurofibromatosis-Noonan syndrome (OMIM:601321); spinal neurofibromatosis (OMIM:162210); neurofibromatosis type 1 (OMIM:162200); 2 more
- NF2: NF2-related schwannomatosis (OMIM:101000); familial meningioma (OMIM:607174)
- NFE2L2: immunodeficiency, developmental delay, and hypohomocysteinemia (OMIM:617744)
- NFIA (nuclear factor I A): brain malformations with or without urinary tract defects (OMIM:613735)
- NFIB: macrocephaly, acquired, with impaired intellectual development (OMIM:618286)
- NFIX: Malan overgrowth syndrome (OMIM:614753); Marshall-Smith syndrome (OMIM:602535)
- NFKB1: immunodeficiency, common variable, 12 (OMIM:616576)
- NFKB2: immunodeficiency, common variable, 10 (OMIM:615577)
- NFKBIA: ectodermal dysplasia and immunodeficiency 2 (OMIM:612132)
- NHERF1: hypophosphatemic nephrolithiasis/osteoporosis 2 (OMIM:612287)
- NIPA1: hereditary spastic paraplegia 6 (OMIM:600363)
- NIPBL: Cornelia de Lange syndrome 1 (OMIM:122470)
- NKX2-1: Thyroid Carcinoma, Nonmedullary 1 (OMIM:188550); hereditary progressive chorea without dementia (OMIM:118700); brain-lung-thyroid syndrome (OMIM:610978)
- NKX2-5: hypothyroidism, congenital, nongoitrous, 5 (OMIM:225250); tetralogy of fallot (OMIM:187500); Ventricular Septal Defect 3 (OMIM:614432); 2 more
- NLGN1 (neuroligin 1): autism, susceptibility to, 20 (OMIM:618830)
- NLRC4 (NLR family CARD domain containing 4): familial cold autoinflammatory syndrome 4 (OMIM:616115); periodic fever-infantile enterocolitis-autoinflammatory syndrome (OMIM:616050)
- NLRP1 (NLR family pyrin domain containing 1): corneal intraepithelial dyskeratosis-palmoplantar hyperkeratosis-laryngeal dyskeratosis syndrome (OMIM:615225); autoinflammation with arthritis and dyskeratosis (OMIM:617388)
- NLRP12: familial cold autoinflammatory syndrome 2 (OMIM:611762)
- NLRP3: autosomal dominant nonsyndromic deafness 34 (OMIM:617772); familial cold autoinflammatory syndrome 1 (OMIM:120100); Muckle-Wells syndrome (OMIM:191900); 2 more
- NLRP7 (NLR family pyrin domain containing 7): oocyte/zygote/embryo maturation arrest 25 (OMIM:621471)
- NOBOX: premature ovarian failure 5 (OMIM:611548)
- NOD2: Blau syndrome (OMIM:186580)
- NODAL: heterotaxy, visceral, 5, autosomal (OMIM:270100)
- NOG: proximal symphalangism 1 (OMIM:185800); brachydactyly type B2 (OMIM:611377); Stapes Ankylosis with Broad Thumbs and Toes (OMIM:184460); 2 more
- NOL3: myoclonus, familial, 1 (OMIM:614937)
- NOP10: pulmonary fibrosis and/or bone marrow failure syndrome, telomere-related, 9 (OMIM:620400)
- NOP56 (NOP56 ribonucleoprotein): spinocerebellar ataxia type 36 (OMIM:614153)
- NOTCH1: Adams-Oliver syndrome 5 (OMIM:616028); aortic valve disease 1 (OMIM:109730)
- NOTCH2: Alagille syndrome due to a NOTCH2 point mutation (OMIM:610205); acroosteolysis dominant type (OMIM:102500)
- NOTCH2NLC: oculopharyngodistal myopathy 3 (OMIM:619473); essential tremor 6 (OMIM:618866); neuronal intranuclear inclusion disease (OMIM:603472)
- NOTCH3: myofibromatosis, infantile, 2 (OMIM:615293); cerebral arteriopathy, autosomal dominant, with subcortical infarcts and leukoencephalopathy, type 1 (OMIM:125310); lateral meningocele syndrome (OMIM:130720); 1 more
- NOVA2: neurodevelopmental disorder with or without autistic features and/or structural brain abnormalities (OMIM:618859)
- NPAP1: Prader-Willi syndrome (OMIM:176270)
- NPM1: acute myeloid leukemia (OMIM:601626)
- NPPA: atrial fibrillation, familial, 6 (OMIM:612201)
- NPR2: tall stature-scoliosis-macrodactyly of the great toes syndrome (OMIM:615923); short stature with nonspecific skeletal abnormalities 1 (OMIM:616255)
- NPRL2 (NPR2 like, GATOR1 complex subunit): epilepsy, familial focal, with variable foci 2 (OMIM:617116)
- NPRL3: epilepsy, familial focal, with variable foci 3 (OMIM:617118)
- NPSR1: Familial Natural Short Sleep 3 (OMIM:621336)
- NPTX1: spinocerebellar ataxia 50 (OMIM:620158)
- NQO2: hereditary breast carcinoma (OMIM:114480)
- NR0B2: inherited obesity (OMIM:601665)
- NR2E3: retinitis pigmentosa 37 (OMIM:611131)
- NR2F1: Bosch-Boonstra-Schaaf optic atrophy syndrome (OMIM:615722)
- NR2F2: 46,xx sex reversal 5 (OMIM:618901); congenital heart defects, multiple types, 4 (OMIM:615779)
- NR3C1: glucocorticoid resistance (OMIM:615962)
- NR3C2: autosomal dominant pseudohypoaldosteronism type 1 (OMIM:177735); pseudohyperaldosteronism type 2 (OMIM:605115)
- NR4A2: late-onset Parkinson disease (OMIM:168600); intellectual developmental disorder with language impairment and early-onset DOPA-responsive dystonia-parkinsonism (OMIM:619911)
- NR5A1: 46,XX sex reversal 4 (OMIM:617480); spermatogenic failure 8 (OMIM:613957)
- NR6A1: oculovertebral syndrome (OMIM:621277)
- NRAS: Noonan syndrome 6 (OMIM:613224); colorectal cancer (OMIM:114500); autoimmune lymphoproliferative syndrome type 4 (OMIM:614470); 1 more
- NRIP1: congenital anomalies of kidney and urinary tract 3 (OMIM:618270)
- NRL: retinitis pigmentosa 27 (OMIM:613750)
- NSD1: Sotos syndrome (OMIM:117550)
- NSD2: Rauch-Steindl syndrome (OMIM:619695); Wolf-Hirschhorn syndrome (OMIM:194190)
- NSF (N-ethylmaleimide sensitive factor, vesicle fusing ATPase): developmental and epileptic encephalopathy 96 (OMIM:619340)
- NSMF: hypogonadotropic hypogonadism 9 with or without anosmia (OMIM:614838)
- NTN1: mirror movements 4 (OMIM:618264); mirror movements 1 (OMIM:157600)
- NTRK1: familial medullary thyroid carcinoma (OMIM:155240)
- NTRK2: developmental and epileptic encephalopathy, 58 (OMIM:617830); obesity, hyperphagia, and developmental delay (OMIM:613886)
- NUDT15: poor metabolism of thiopurines 2 (OMIM:616903)
- NUP214: acute myeloid leukemia (OMIM:601626)
- NUS1: intellectual developmental disorder, autosomal dominant 55, with seizures (OMIM:617831, 20/20)
- NUTM2B-AS1: Oculopharyngeal Myopathy with Leukoencephalopathy 1 (OMIM:618637)
- OAS1: pulmonary alveolar proteinosis with hypogammaglobulinemia (OMIM:618042)
- OAS2: autoimmune interstitial lung, joint, and kidney disease (OMIM:621409)
- ODC1: neurodevelopmental disorder with alopecia and brain abnormalities (OMIM:619075)
- OPA1: optic atrophy with or without deafness, ophthalmoplegia, myopathy, ataxia, and neuropathy (OMIM:125250); mitochondrial DNA depletion syndrome 14 (OMIM:621481); autosomal dominant optic atrophy, classic form (OMIM:165500)
- OPA3: optic atrophy 3 (OMIM:165300)
- OPCML: ovarian cancer (OMIM:167000)
- OPLAH: 5-oxoprolinase deficiency (OMIM:260005)
- OPN1SW: blue color blindness (OMIM:190900)
- OPTN: amyotrophic lateral sclerosis type 12 (OMIM:613435); glaucoma 1, open angle, E (OMIM:137760)
- ORAI1: myopathy, tubular aggregate, 2 (OMIM:615883)
- OSBPL2: autosomal dominant nonsyndromic hearing loss 67 (OMIM:616340)
- OSMR: amyloidosis, primary localized cutaneous, 1 (OMIM:105250)
- OTULIN: autoinflammation, panniculitis, and dermatosis syndrome, autosomal dominant (OMIM:621030); immunodeficiency 107 (OMIM:619986)
- OTX2: syndromic microphthalmia type 5 (OMIM:610125); pituitary hormone deficiency, combined, 6 (OMIM:613986)
- OVOL2: posterior polymorphous corneal dystrophy 1 (OMIM:122000)
- OXGR1: nephrolithiasis, calcium oxalate, 2, with or without nephrocalcinosis (OMIM:620374)
- P2RX2: autosomal dominant nonsyndromic hearing loss 41 (OMIM:608224)
- P4HA2: myopia 25, autosomal dominant (OMIM:617238)
- P4HB: Cole-Carpenter syndrome 1 (OMIM:112240)
- PABPN1 (poly(A) binding protein nuclear 1): oculopharyngeal muscular dystrophy 1 (OMIM:164300)
- PACS1: Schuurs-Hoeijmakers syndrome (OMIM:615009)
- PACS2 (phosphofurin acidic cluster sorting protein 2): developmental and epileptic encephalopathy, 66 (OMIM:618067)
- PAFAH1B1: lissencephaly due to LIS1 mutation (OMIM:607432)
- PAK1: intellectual developmental disorder with macrocephaly, seizures, and speech delay (OMIM:618158)
- PAK2: Knobloch syndrome 2 (OMIM:618458)
- PALB2 (partner and localizer of BRCA2): pancreatic cancer, susceptibility to, 3 (OMIM:613348); hereditary breast ovarian cancer syndrome (OMIM:620442)
- PALLD (palladin, cytoskeletal associated protein): pancreatic cancer, susceptibility to, 1 (OMIM:606856)
- PANK4 (pantothenate kinase 4 (inactive)): cataract 49 (OMIM:619593)
- PANX1: oocyte maturation defect 7 (OMIM:618550)
- PARN: pulmonary fibrosis and/or bone marrow failure, Telomere-related, 4 (OMIM:616371)
- PAX2: renal coloboma syndrome (OMIM:120330); focal segmental glomerulosclerosis 7 (OMIM:616002)
- PAX3: craniofacial-deafness-hand syndrome (OMIM:122880); Waardenburg syndrome type 3 (OMIM:148820); Waardenburg syndrome type 1 (OMIM:193500)
- PAX4 (paired box 4): type 2 diabetes mellitus (OMIM:125853); maturity-onset diabetes of the young type 9 (OMIM:612225); diabetic ketoacidosis (OMIM:612227)
- PAX6: Microphthalmia/Coloboma 12 (OMIM:120200); foveal hypoplasia 1 (OMIM:136520); coloboma of optic nerve (OMIM:120430); 5 more
- PAX8: hypothyroidism, congenital, nongoitrous, 2 (OMIM:218700)
- PAX9 (paired box 9): tooth agenesis, selective, 3 (OMIM:604625)
- PBX1: congenital anomalies of kidney and urinary tract syndrome with or without hearing loss, abnormal ears, or developmental delay (OMIM:617641)
- PCDHGC4: neurodevelopmental disorder with poor growth and skeletal anomalies (OMIM:619880)
- PCGF2: turnpenny-fry syndrome (OMIM:618371)
- PCSK9: hypercholesterolemia, autosomal dominant, 3 (OMIM:603776, obligate)
- PDCD10: cerebral cavernous malformation 3 (OMIM:603285); cerebral cavernous malformation 1 (OMIM:116860)
- PDE10A: striatal degeneration, autosomal dominant 2 (OMIM:616922)
- PDE11A: pigmented nodular adrenocortical disease, primary, 2 (OMIM:610475)
- PDE1C: hearing loss, autosomal dominant 74 (OMIM:618140)
- PDE3A: brachydactyly-arterial hypertension syndrome (OMIM:112410)
- PDE4D: acrodysostosis 2 with or without hormone resistance (OMIM:614613)
- PDE6B: congenital stationary night blindness autosomal dominant 2 (OMIM:163500)
- PDE6G: retinitis pigmentosa (OMIM:268000)
- PDE6H: achromatopsia 6 (OMIM:610024)
- PDE8B: autosomal dominant striatal neurodegeneration type 1 (OMIM:609161); pigmented nodular adrenocortical disease, primary, 3 (OMIM:614190)
- PDGFB: familial meningioma (OMIM:607174); basal ganglia calcification, idiopathic, 1 (OMIM:213600); basal ganglia calcification, idiopathic, 5 (OMIM:615483)
- PDGFRA: polyps, multiple and recurrent inflammatory fibroid, gastrointestinal (OMIM:175510)
- PDGFRB: skeletal overgrowth-craniofacial dysmorphism-hyperelastic skin-white matter lesions syndrome (OMIM:616592); ocular pterygium-digital keloid dysplasia syndrome (OMIM:621091); basal ganglia calcification, idiopathic, 4 (OMIM:615007); 3 more
- PDGFRL (platelet derived growth factor receptor like): colorectal cancer (OMIM:114500)
- PDLIM4: osteoporosis (OMIM:166710)
- PDX1: maturity-onset diabetes of the young type 4 (OMIM:606392); type 2 diabetes mellitus (OMIM:125853)
- PDYN: spinocerebellar ataxia type 23 (OMIM:610245)
- PER2: advanced sleep phase syndrome 1 (OMIM:604348)
- PER3: advanced sleep phase syndrome 3 (OMIM:616882)
- PERP: Olmsted syndrome 2 (OMIM:619208)
- PEX6: peroxisome biogenesis disorder 4B (OMIM:614863)
- PFN1: amyotrophic lateral sclerosis type 18 (OMIM:614808); Paget disease of bone 7 (OMIM:621600)
- PHACTR1: developmental and epileptic encephalopathy, 70 (OMIM:618298)
- PHB1: hereditary breast carcinoma (OMIM:114480)
- PHF21A (PHD finger protein 21A): intellectual developmental disorder with behavioral abnormalities and craniofacial dysmorphism with or without seizures (OMIM:618725)
- PHIP: PHIP-related behavioral problems-intellectual disability-obesity-dysmorphic features syndrome (OMIM:617991)
- PHOX2B (paired like homeobox 2B): neuroblastoma, susceptibility to, 2 (OMIM:613013); central hypoventilation syndrome, congenital, 1, with or without Hirschsprung disease (OMIM:209880)
- PI4KB: hearing loss, autosomal dominant 87 (OMIM:620281)
- PICALM (phosphatidylinositol binding clathrin assembly protein): acute myeloid leukemia (OMIM:601626)
- PIEZO1: dehydrated hereditary stomatocytosis with or without pseudohyperkalemia and/or perinatal edema (OMIM:194380)
- PIEZO2: Gordon syndrome (OMIM:114300); Marden-Walker syndrome (OMIM:248700); arthrogryposis- oculomotor limitation-electroretinal anomalies syndrome (OMIM:108145)
- PIGT: Paroxysmal Nocturnal Hemoglobinuria 2 (OMIM:615399)
- PIK3CA (phosphatidylinositol-4,5-bisphosphate 3-kinase catalytic subunit alpha): hereditary breast carcinoma (OMIM:114480); cerebral cavernous malformation 4 (OMIM:619538); Cowden syndrome 5 (OMIM:615108); 3 more
- PIK3CD: immunodeficiency 14 (OMIM:615513)
- PIK3R1: SHORT syndrome (OMIM:269880); immunodeficiency 36 with lymphoproliferation (OMIM:616005)
- PIK3R2 (phosphoinositide-3-kinase regulatory subunit 2): megalencephaly-polymicrogyria-polydactyly-hydrocephalus syndrome 1 (OMIM:603387)
- PIKFYVE: fleck corneal dystrophy (OMIM:121850)
- PITPNM3: cone-rod dystrophy 5 (OMIM:600977)
- PITX1 (paired like homeodomain 1): clubfoot (OMIM:119800)
- PITX2: ring dermoid of cornea (OMIM:180550); Axenfeld-Rieger syndrome type 1 (OMIM:180500); anterior segment dysgenesis 4 (OMIM:137600)
- PITX3: anterior segment dysgenesis 1 (OMIM:107250); cataract 11 multiple types (OMIM:610623)
- PKD1: polycystic kidney disease 1 (OMIM:173900)
- PKD2: polycystic kidney disease 2 (OMIM:613095)
- PKLR: pyruvate kinase hyperactivity (OMIM:102900)
- PKP2: arrhythmogenic right ventricular dysplasia 9 (OMIM:609040)
- PLA2G2A: colorectal cancer (OMIM:114500)
- PLAG1: silver-russell syndrome 4 (OMIM:618907); pleomorphic adenoma (OMIM:181030)
- PLAGL1: diabetes mellitus, transient neonatal, 1 (OMIM:601410)
- PLAU: Alzheimer disease type 1 (OMIM:104300); Quebec platelet disorder (OMIM:601709)
- PLCB4: auriculocondylar syndrome 2 (OMIM:614669)
- PLCD1: nonsyndromic congenital nail disorder 3 (OMIM:151600)
- PLCG1: immune dysregulation, autoimmunity, and autoinflammation (OMIM:620514)
- PLCG2: familial cold autoinflammatory syndrome 3 (OMIM:614468); autoinflammation-PLCG2-associated antibody deficiency-immune dysregulation (OMIM:614878)
- PLD3: spinocerebellar ataxia 46 (OMIM:617770)
- PLEC: epidermolysis bullosa simplex 5A, Ogna type (OMIM:131950)
- PLEKHM1: osteopetrosis, autosomal dominant 3 (OMIM:618107)
- PLG: angioedema, hereditary, 4 (OMIM:619360)
- PLIN1 (perilipin 1): PLIN1-related familial partial lipodystrophy (OMIM:613877)
- PLIN4: vacuolar Neuromyopathy (OMIM:601846)
- PLN: dilated cardiomyopathy 1P (OMIM:609909); hypertrophic cardiomyopathy 18 (OMIM:613874)
- PLS1: hearing loss, autosomal dominant 76 (OMIM:618787)
- PMP2: Charcot-Marie-Tooth disease, demyelinating, type 1G (OMIM:618279)
- PMP22: Charcot-Marie-Tooth disease (OMIM:180800); Charcot-Marie-Tooth disease type 1A (OMIM:118220); Guillain-Barre syndrome (OMIM:139393); 3 more
- PMS1: Lynch syndrome 1 (OMIM:120435)

Phenotype: Autosomal dominant inheritance
A mode of inheritance that is observed for traits related to a gene encoded on one of the autosomes (i.e., the human chromosomes 1-22) in which a trait manifests in heterozygotes. In the context of medical genetics, an autosomal dominant disorder is caused when a single copy of the mutant allele is present. Males and females are affected equally, and can both transmit the disorder with a risk of 50% for each child of inheriting the mutant allele.
Identifier: HP:0000006
Synonyms: Autosomal dominant; monoallelic_autosomal
Parent terms: is a Mendelian inheritance
